Melanoma-associated antigen 6 (MAGEA6)
Therapeutic Target Database, clinical trial target

Gene: MAGEA6
Synonyms: Cancer/testis antigen 1.6; CT1.6; MAGE-6 antigen; MAGE3B antigen
Function: Proposed to enhance ubiquitin ligase activity of RING-type zinc finger-containing E3 ubiquitin-protein ligases. May enhance ubiquitin ligase activity of TRIM28 and stimulate p53/TP53 ubiquitination by TRIM28. Proposed to act through recruitment and/or stabilization of the Ubl-conjugating enzyme (E2) at the E3:substrate complex. May play a role in tumor transformation or aspects of tumor progression. In vitro promotes cell viability in melanoma cell lines.

Drugs by highest clinical status
Phase 1: KITE-718
